Organism: Arabidopsis thaliana
Source: Gene Ontology annotations
Aspect: biological process
Evidence codes: IBA biological aspect of ancestor

Genes annotated directly (1):
- AT2G25100 (Polynucleotidyl transferase, ribonuclease H-like superfamily protein): involved in, IBA

GO term: ribonucleotide excision repair
The pathway by which a ribonucleotide is removed from DNA and replaced by a deoxyribonucleotide. The ribonucleotide is incised by RNase H2, and further excised by an endonuclease. The resulting 1 nt gap is then repaired by DNA polymerase and DNA ligase.
Identifier: GO:1990516
Parent terms: is a mismatch repair involved in maintenance of fidelity involved in DNA-dependent DNA replication
